anchoring collagen complex
Homo sapiens, Harmonizome dataset COMPARTMENTS Text-mining Protein Localization Evidence Scores

Any collagen complex which links one collagen assembly, such as a collagen fibril or sheet, to other structures. (Gene Ontology, GO_0030934)

Set type: cellular component
Association: protein-cellular component associations from automated text-mining of biomedical literature
Measurement: association by text-mining

Genes (160):
COL14A1, COL6A3, COL21A1, COL6A2, COL6A1, COL7A1, COL12A1, COL18A1, CNDP1, RAB42, COL19A1, COL9A3, FN1, COL9A1, TNC, SMG8, COL6A5, NID1, DCN, MATN2, PKDCC, FNDC1, CHRNG, ITGA1, COL9A2,
CARD10, IL26, EMILIN1, HAPLN1, BGN, CFC1, EMILIN2, CARD16, SRGAP2, ITGB4, COL11A1, MTHFD2, CEMIP, C6, COL1A1, CHRND, KERA, CRYM, ACAN, LAMB2, FBLN2, TNFAIP2, TGFBR3, VWF, C11orf58,
JAM2, THBS3, GSTK1, TGFB1, LAMC2, CDK13, IL33R, KRTAP1-1, CD44, COL1A2, HSPG2, GDF7, GDF11, LAMA1, TPBG, TGFB3, RPL23, VCAN, FBN1, CNMD, FMOD, THBS1, KLF9, MIA, ARHGAP4,
ESD, MRI1, SELL, REM1, SULF1, POSTN, CNDP2, TSPY1, CRABP1, CSPG4, CDK6, LUM, ADAMTS1, ENO1, TSPY10, TSPY3, VEGFB, SPP1, TNMD, DSG3, COL5A2, NID2, DSG1, TUBB, IGFBP7,
NUPR1, SFRP2, SOX9, ANTXR1, ADH1B, MATN1, FBLN1, MATN3, RAB3B, THBS2, COL5A1, B3GAT1, COL17A1, ASNS, TGFB2, NEU2, S100B, FOXJ1, ADAMTS5, SNAI1, SCX, MMP7, CFB, ITGB1, ITGA2,
FGF2, CX3CL1, S100A1, CSRP3, PRSS1, PAPPA, AMBP, MSX1, CD3G, GC, MSX2, TBX1, TFAP2A, GDF5, YBX1, KRT17, LAMA3, BMP1, CHRD, TNS1, ANO1, HBE1, KRT10, MSTN, CD79A,
RUNX2, TTN, FLG, ALPG, ALPL, ALPP, PXN, LOX, IVL, KRT5
